microRNA set: calcium export from the mitochondrion (GO:0099093)
Species: Homo sapiens
Database: miEAA, GO Annotations indirect mature

microRNAs (89):
hsa-miR-1-3p, hsa-miR-1913, hsa-miR-25-3p, hsa-miR-26b-5p, hsa-miR-5699-5p, hsa-miR-1262, hsa-miR-3189-5p, hsa-miR-23b-3p, hsa-miR-217-5p, hsa-miR-3913-5p, hsa-miR-4722-5p, hsa-miR-6788-5p, hsa-miR-374b-5p, hsa-miR-31-5p, hsa-miR-6807-3p, hsa-miR-940, hsa-miR-877-3p, hsa-miR-4758-3p, hsa-miR-367-3p, hsa-miR-6780a-5p, hsa-miR-4742-3p, hsa-miR-4524a-3p, hsa-miR-4522, hsa-miR-6771-3p, hsa-miR-92b-3p,
hsa-miR-1273h-5p, hsa-miR-6512-3p, hsa-miR-30c-2-3p, hsa-miR-448, hsa-miR-6742-3p, hsa-miR-18a-3p, hsa-miR-3675-3p, hsa-miR-8085, hsa-miR-193b-3p, hsa-miR-6771-5p, hsa-miR-661, hsa-miR-32-5p, hsa-miR-3192-5p, hsa-miR-484, hsa-miR-4709-3p, hsa-miR-3689b-3p, hsa-miR-6893-5p, hsa-miR-6746-5p, hsa-miR-331-3p, hsa-miR-509-5p, hsa-miR-509-3-5p, hsa-miR-324-3p, hsa-miR-6513-5p, hsa-miR-4701-3p, hsa-miR-520f-5p,
hsa-miR-6878-5p, hsa-miR-218-5p, hsa-miR-7846-3p, hsa-miR-122-3p, hsa-miR-4293, hsa-miR-508-5p, hsa-miR-3122, hsa-miR-6731-5p, hsa-miR-30c-1-3p, hsa-miR-6867-5p, hsa-miR-5002-5p, hsa-miR-6736-5p, hsa-miR-7703, hsa-miR-3689c, hsa-miR-30b-3p, hsa-miR-6849-3p, hsa-miR-3689a-3p, hsa-miR-450a-1-3p, hsa-miR-6840-3p, hsa-miR-4793-3p, hsa-miR-887-5p, hsa-miR-6776-5p, hsa-miR-4325, hsa-miR-3664-5p, hsa-miR-363-3p,
hsa-miR-155-5p, hsa-miR-5700, hsa-miR-6779-5p, hsa-miR-4686, hsa-miR-1272, hsa-miR-4418, hsa-miR-92a-3p, hsa-miR-1827, hsa-miR-542-3p, hsa-miR-3159, hsa-miR-636, hsa-miR-6720-5p, hsa-miR-766-3p, hsa-miR-6808-5p
